Organism: Xenopus tropicalis
Source: Gene Ontology annotations
Aspect: biological process
Evidence codes: IBA biological aspect of ancestor; ISS sequence or structural similarity

Genes annotated directly (2):
- vcp (valosin containing protein): acts upstream of or within, ISS
- mvb12a (multivesicular body subunit 12A): involved in, IBA

GO term: endosome to lysosome transport via multivesicular body sorting pathway
The directed movement of substances from endosomes to lysosomes by a pathway in which molecules are sorted into multivesicular bodies, which then fuse with the lysosome.
Identifier: GO:0032510
Synonyms: endosome to lysosome transport via MVB sorting pathway
Parent terms: is a endosome to lysosome transport; is a endosome transport via multivesicular body sorting pathway
